Organism: Danio rerio
Source: FishEnrichr library GO Cellular Component 2018
Set type: genes annotated to a Gene Ontology cellular component

Genes (16):
blm, dmc1, mms22l, pif1, polh, rad51, rad51b, rad51c, rad51d, smarcal1, tonsl, uhrf1, wdhd1, wrn, xrcc3, zranb3

Gene list: replication fork (GO:0005657)
